NCI-H650
Homo sapiens, Harmonizome dataset COSMIC Cell Line Gene Mutation Profiles

disease: bronchioalveolar carci- noma; non-small cell lung cancer (lung primary) (Cell Line Ontology, CLO_0008101)

Set type: cell line
Association: gene-cell line associations by mutation of gene in cell line
Measurement: gene mutation by data aggregation

Genes (2387):
A1CF, AADAT, AAK1, AARSD1, AASDH, ABCA10, ABCA13, ABCA2, ABCA5, ABCA7, ABCA8, ABCB1, ABCC10, ABCC11, ABCD1, ABCD2, ABCF1, ABCF2, ABHD12B, ABHD14B, ABHD3, ABHD4, ABHD6, ABL2, ABLIM2,
ABLIM3, ABR, ABTB3, ACACB, ACADL, ACE, ACHE, ACKR1, ACSBG1, ACSL1, ACSL5, ACSL6, ACSM4, ACSS1, ACTC1, ACTG2, ACTL7B, ACTR5, ACTRT2, ACVRL1, ACY3, ADAM21, ADAM23, ADAM7, ADAMTS14,
ADAMTS16, ADAMTS19, ADAMTS2, ADAMTS7, ADAMTS9, ADAMTSL1, ADAMTSL2, ADAMTSL3, ADARB2, ADCY1, ADCY2, ADCY8, ADGRB3, ADGRD2, ADGRG4, ADGRG6, ADGRV1, ADH7, ADNP, ADORA2A, ADSS2, AEBP1, AFF2, AGAP1, AGAP2,
AGBL2, AGMO, AGO2, AGTR1, AHNAK, AHNAK2, AHR, AK9, AKAP12, AKAP3, AKR1B15, AKR1D1, ALAD, ALDH18A1, ALDH1A2, ALDH4A1, ALDOB, ALG10B, ALG13, ALG5, ALK, ALKBH8, ALPK1, AMOTL1, AMPD1,
AMY2A, ANAPC1, ANGEL1, ANGPTL6, ANK1, ANK2, ANKAR, ANKFN1, ANKK1, ANKMY1, ANKRD11, ANKRD17, ANKRD26, ANKRD30A, ANKRD36C, ANKRD54, ANKRD55, ANKRD7, ANO7, ANP32A, ANP32D, ANXA10, ANXA2, ANXA3, ANXA6,
ANXA7, AP1G2, AP2A1, AP3B2, AP5Z1, APBB1IP, APC, APOA5, APOB, APOE, APOOL, AR, ARAP1, ARAP3, ARF3, ARFIP1, ARHGAP11A, ARHGAP19, ARHGAP20, ARHGAP21, ARHGAP26, ARHGAP31, ARHGAP32, ARHGAP42, ARHGEF18,
ARHGEF33, ARL17A, ARMC2, ARMC5, ARMCX2, ARNT, ARNT2, ARRB2, ARRDC2, ARVCF, ASB11, ASB6, ASPDH, ASPG, ASPHD2, ASPRV1, ASTN1, ASTN2, ASXL1, ASXL3, ATAD2, ATCAY, ATG14, ATG16L2, ATG2A,
ATG2B, ATG4A, ATM, ATOSA, ATOSB, ATP10B, ATP10D, ATP12A, ATP13A1, ATP13A4, ATP1A2, ATP2A1, ATP2B1, ATP2B3, ATP5F1A, ATP7B, ATP8A1, ATP8B4, ATP9A, ATXN1, ATXN2, AURKA, AUTS2, B3GNT6, BAAT,
BAG4, BAIAP2, BAIAP2L1, BANP, BARX2, BAZ1B, BAZ2A, BCAS3, BCHE, BCL11A, BCL7B, BCLAF1, BCORL1, BDKRB1, BDNF, BEND2, BEND5, BEND6, BICC1, BIN2, BIRC2, BIRC7, BIVM, BLM, BLTP1,
BLTP3A, BMP4, BMP5, BMS1, BNC2, BPI, BPNT2, BRCA2, BRD8, BRINP3, BRMS1L, BRS3, BRSK2, BSCL2, BSPH1, BSX, C2, C3, C5, C5AR1, C6, C7, C9, CA10, CACHD1,
CACNA1B, CACNA1E, CACNA1H, CACNB2, CAD, CADPS, CALCA, CALD1, CALR, CAMK4, CAMSAP3, CAMTA1, CAND1, CAPN1, CAPN14, CAPNS1, CARD11, CARS1, CASP3, CASP5, CASP7, CASR, CASS4, CAST, CASZ1,
CATSPERT, CBLIF, CBLL1, CBX1, CC2D2A, CCAR1, CCDC110, CCDC13, CCDC14, CCDC144NL, CCDC146, CCDC15, CCDC191, CCDC27, CCDC34, CCDC50, CCDC63, CCDC74A, CCDC82, CCDC83, CCDC85C, CCDC88B, CCKBR, CCL1, CCM2,
CCN2, CCNA1, CCNE2, CCNL2, CCNT2, CCNYL2, CCR3, CCT8L2, CD1D, CD226, CD300A, CD34, CD38, CD46, CD5, CD6, CD70, CD93, CDC14A, CDC34, CDCA5, CDH13, CDH16, CDH19, CDH2,
CDH20, CDH3, CDH4, CDH7, CDH9, CDHR1, CDHR3, CDK5RAP2, CDK5RAP3, CDKL5, CDKN2AIP, CDO1, CDON, CDT1, CDYL2, CEACAM1, CEACAM18, CEACAM8, CECR2, CEL, CELA3B, CELF4, CELF5, CEMIP2, CEP128,
CEP164, CEP250, CEP295, CEP350, CERS3, CES5A, CFAP263, CFAP43, CFAP58, CFAP65, CFAP74, CHD2, CHD5, CHD8, CHGB, CHML, CHMP1A, CHPT1, CHRM3, CHRNA1, CHRNA7, CHRNA9, CHST10, CHST2, CHST9,
CHSY3, CIITA, CILP2, CIMIP2A, CIT, CLASP2, CLASRP, CLC, CLCA2, CLCN3, CLCNKA, CLDN10, CLDN14, CLEC17A, CLEC4D, CLEC4F, CLGN, CLLU1-AS1, CLMN, CLPB, CLRN1, CLSTN2, CLTCL1, CLUL1, CMTR1,
CMYA5, CNGA2, CNGA3, CNGA4, CNNM1, CNOT2, CNTN1, CNTN2, CNTN4, CNTN5, CNTNAP2, CNTNAP3, CNTNAP4, CNTNAP5, COBL, COL12A1, COL13A1, COL14A1, COL15A1, COL16A1, COL22A1, COL24A1, COL25A1, COL2A1, COL3A1,
COL4A1, COL4A2, COL4A5, COL5A1, COL6A2, COL6A5, COL6A6, COL7A1, COL8A1, COMMD1, COPB1, CORIN, COX18, COX7A2, CPAP, CPEB1, CPLX2, CPO, CPS1, CPVL, CR1L, CRB1, CRBN, CREB3, CREBBP,
CRHR1, CRIM1, CRIP3, CRISPLD1, CRK, CRNN, CROCC, CRTAC1, CRYBA2, CRYBG3, CRYGA, CRYM, CSF3R, CSHL1, CSMD1, CSMD2, CSMD3, CSRNP1, CSTL1, CT47B1, CTCFL, CTNNA2, CTNNAL1, CTNND1, CTNND2,
CTSF, CTSG, CTSV, CTTN, CTTNBP2, CUBN, CUL5, CX3CL1, CX3CR1, CXCR2, CYP11B2, CYP21A2, CYP26B1, CYP27A1, CYP2A7, CYP2E1, CYP39A1, CYP4F3, DAGLA, DAPK1, DAPP1, DBF4, DCAKD, DCDC1, DCHS2,
DCLK2, DCLRE1C, DCT, DCUN1D2, DCX, DDB1, DDI2, DDX12P, DDX19B, DDX23, DDX27, DDX28, DDX42, DDX59, DDX60, DEFB123, DENND2C, DENND3, DENND4B, DEPDC1, DEPDC4, DEUP1, DGAT2, DGKZ, DHRS2,
DHX16, DIAPH3, DIDO1, DIO3, DIP2A, DIP2B, DIRAS1, DISC1, DISP1, DIXDC1, DLD, DLG2, DMBT1, DMBX1, DMD, DMXL1, DNA2, DNAH1, DNAH10, DNAH11, DNAH14, DNAH17, DNAH5, DNAH7, DNAH8,
DNAH9, DNAJA2, DNAJB1, DNAJB11, DNAJC1, DNAJC8, DNER, DNHD1, DNMT1, DOCK10, DOCK2, DOCK4, DOCK8, DOK5, DOK6, DOK7, DPEP2, DPF3, DPH6, DPP10, DPP9, DPPA2, DPPA4, DPY19L2, DPYS,
DPYSL5, DRC3, DRC4, DRD2, DROSHA, DRP2, DSCAM, DSE, DST, DSTYK, DTX1, DTX4, DUOX1, DUS3L, DUSP13B, DUSP22, DUSP4, DUSP8, DUXA, DVL1, DVL2, DYNC1I1, DYNC2H1, DYNLT3, DYRK4,
DYSF, DYTN, E2F7, EAF2, ECE1, ECM2, EDC4, EDDM3A, EEF2, EEFSEC, EEIG2, EFCAB5, EFCAB7, EFCAB8, EFS, EID3, EIF4E1B, EIF4H, EIF5B, ELAPOR1, ELF4, ELFN1, ELMO1, ELMOD1, ELOA,
ELOA2, ELOA3P, ELOVL1, ELP2, EMC2, EML2, EML3, EML6, ENAH, ENDOD1, ENTREP2, EP300, EP400, EP400P1, EPB41L1, EPB41L2, EPB41L3, EPHA7, EPHA8, EPPIN, EPX, ERAL1, ERBB2, ERCC2, ERI3,
ERLEC1, ERLIN2, ERN2, ERO1A, ERO1B, ESF1, ESRP1, ETAA1, ETV1, ETV6, EVC2, EXOC3L1, EXOC4, EXOSC1, EXOSC8, EXTL1, EYA4, EZH2, F10, F13A1, F5, F7, F8, FAF1, FAM114A2,
FAM120B, FAM124A, FAM124B, FAM135B, FAM157A, FAM168A, FAM170B, FAM171B, FAM180B, FAM184B, FAM186B, FAM187B, FAM193A, FAM193B, FAM234A, FAM50B, FAM90A1, FAN1, FANCD2, FANCE, FANCI, FANCM, FARP1, FARSB, FAT1,
FAT3, FAT4, FBH1, FBLN2, FBN2, FBN3, FBXL15, FBXL2, FBXL7, FBXL9P, FBXO3, FBXO40, FBXW10B, FBXW8, FCAR, FCGBP, FCN2, FCRL1, FCRL5, FER1L6, FERMT2, FERMT3, FES, FGD5, FGF12,
FGF21, FGFR1OP2, FHAD1, FHIP2A, FHOD3, FIBCD1, FIBP, FIGNL1, FKBP10, FKBP2, FKBP3, FLG, FLI1, FLII, FLNB, FLNC, FLOT1, FLRT2, FLT1, FLT3, FLT4, FMO3, FMO4, FNDC1, FNDC7,
FNTB, FOLH1, FOLH1B, FOLR3, FOXB2, FOXI1, FOXJ3, FOXK1, FRA10AC1, FREM1, FRMD1, FRMD6, FRMPD4, FRY, FRYL, FSCB, FSHR, FSTL1, FXR1, FYB1, FYCO1, FZD10, FZD7, G6PC1, G6PC3,
GAA, GAB1, GABPA, GABRA1, GABRB2, GABRB3, GABRG3, GALNT1, GANAB, GAR1, GARIN1B, GARIN3, GAS1, GAS2L2, GATM, GBF1, GBP5, GCAT, GCKR, GCN1, GDF10, GDF11, GDF5, GDF5-AS1, GDPD5,
GFAP, GHDC, GIMAP1, GIMAP4, GIMAP8, GJA3, GJA4, GJA5, GJB1, GKN1, GLB1L3, GLI2, GLI3, GLOD4, GLT6D1, GLYAT, GMPR, GNA12, GNAO1, GNAS, GNE, GNL2, GOPC, GOT1, GPAT2,
GPATCH8, GPBAR1, GPER1, GPLD1, GPR135, GPR152, GPR155, GPR158, GPR180, GPR52, GPR83, GPRC5C, GRAMD1B, GRAMD4, GRIA1, GRIA3, GRID1, GRIK2, GRIN2B, GRK1, GRK3, GRM1, GRM3, GRM6, GRN,
GRP, GSTA2, GSTA3, GTF3C1, GTPBP4, GUCY1A1, GUCY1A2, GXYLT1, GZF1, GZMB, GZMH, H2AC25, H2BC12, H2BC21, HACE1, HAND2, HAPLN3, HAUS5, HCFC1, HCLS1, HCN3, HDAC3, HDAC9, HEATR1, HEATR5B,
HECTD1, HECW1, HECW2, HEG1, HELB, HELLS, HELZ, HELZ2, HEPHL1, HERC2, HGD, HHAT, HHATL, HIF1A, HIP1, HIRA, HJURP, HLX, HMGB4, HMGCS1, HMGCS2, HMGN5, HMGXB3, HNRNPA2B1, HNRNPDL,
HNRNPK, HOXB2, HOXB4, HOXB5, HOXD3, HP, HPCAL4, HPS5, HPSE2, HPX, HRH2, HRH3, HS6ST2, HSD17B11, HSD17B2, HSD17B6, HSPA12A, HTATSF1, HTR1B, HTR1E, HTR4, HTR7, HTRA3, HYDIN, ICAM3,
ICE1, IDH3B, IDO1, IFIH1, IFIT3, IFITM2, IFT70A, IFT70B, IGF2, IGF2R, IGFBP3, IGFN1, IGHMBP2, IGSF1, IGSF21, IGSF22, IGSF3, IGSF9B, IKZF1, IL13RA1, IL17C, IL18RAP, IL1RAPL2, IL20RB, IL2RA,
IL6R, ILK, INO80, INPP5F, INPP5J, INPPL1, INSM1, INTS7, IPO4, IQCF2, IRAK3, IRF2BP2, IRGC, IRS1, IRS4, IRX3, IRX5, ISL1, ISLR2, ISM2, ISX, ITGA2B, ITGA4, ITGA7, ITGA8,
ITGA9, ITGAE, ITGAV, ITGB5, ITGBL1, ITPR2, IWS1, IZUMO1, JADE3, JMJD6, JMJD7, JMJD7-PLA2G4B, JPH3, JPH4, KALRN, KANK4, KAT7, KBTBD3, KCMF1, KCNB2, KCNC1, KCNC4, KCND2, KCND3, KCNF1,
KCNG3, KCNH3, KCNH4, KCNIP3, KCNJ12, KCNJ13, KCNJ4, KCNK15, KCNK5, KCNMA1, KCNQ1, KCNS1, KCNU1, KCTD1, KDM3A, KDM5A, KDM5B, KDM6B, KHDRBS3, KIAA1217, KIAA1549, KIAA1671, KIF16B, KIF18A, KIF19,
KIF1B, KIF23, KIF26A, KIF27, KIF2B, KIF2C, KIF3A, KIF3C, KIF4B, KIF5A, KIFAP3, KIR2DS4, KIRREL3, KIT, KITLG, KL, KLB, KLC2, KLF12, KLF17, KLF3, KLHDC7A, KLHL32, KLHL36, KLHL4,
KLHL41, KLK2, KLK5, KLKB1, KLRC2, KMT2A, KMT2C, KNL1, KPNA4, KPNB1, KRAS, KRT1, KRT10-AS1, KRT33B, KRT34, KRT35, KRT36, KRT37, KRT38, KRT40, KRT6A, KRT73, KRT75, KRT76, KRT80,
KRT82, KRT86, KRTAP21-3, KRTAP5-10, KRTAP9-2, KY, L3MBTL2, L3MBTL3, LACRT, LAD1, LAMA1, LAMA2, LAMA3, LAMB1, LAMB4, LAMC1, LAMC2, LAMC3, LANCL2, LARP4B, LARS2, LCE3A, LCT, LDB3, LEKR1,
LEMD2, LENG8, LGALS12, LGALS2, LGR4, LGR5, LGR6, LHCGR, LHFPL3, LHX6, LIFR, LIG1, LIG4, LILRB1, LILRB4, LIMCH1, LIMK1, LMBR1, LMO7, LMOD2, LMX1B, LNPK, LNX1, LPA, LPIN1,
LRCH1, LRCH3, LRFN1, LRGUK, LRIG3, LRP1B, LRP2, LRP5, LRP6, LRRC1, LRRC2, LRRC31, LRRC32, LRRC4C, LRRC53, LRRC55, LRRC66, LRRC7, LRRC75A, LRRC8A, LRRC8C, LRRD1, LRRK1, LRRK2, LRRTM1,
LRRTM4, LRTM2, LSM12, LSP1, LTBP1, LY75, LYPD6B, LZTFL1, LZTR1, MADD, MAGEA10, MAGEA11, MAGEA12, MAGEA9B, MAGEB2, MAGEC1, MAGEC3, MAOA, MAP2, MAP2K7, MAP3K12, MAP3K21, MAP3K5, MAP4K3, MAP4K4,
MAPK15, MAPK8IP3, MAPT, MARCKSL1, MARCO, MARK1, MARK2, MAS1, MASP1, MASP2, MAST4, MAT2B, MATN2, MB21D2, MBD5, MBNL2, MBTD1, MC3R, MC5R, MCAT, MCF2, MCM10, MCMBP, MDFI, MDGA1,
MDN1, ME1, MECP2, MED12, MED12L, MED13, MED13L, MED23, MEF2A, MEF2D, MEIS1, MELK, MEP1B, MESP1, MFF, MGA, MGAT5, MIA2, MINDY1, MKI67, MLH1, MLH3, MLXIPL, MMP14, MMP19,
MMP28, MN1, MOB3A, MOGS, MORC1, MORN4, MOV10, MOXD1, MPG, MPP2, MPPE1, MRE11, MRO, MROH2B, MRPL38, MRPS11, MRPS34, MS4A12, MS4A14, MS4A15, MS4A7, MSANTD2, MSH6, MSR1, MSRB3,
MST1R, MTA1, MTCL2, MTMR6, MTOR, MTUS2, MUC16, MUC17, MUC19, MUC3A, MUC3B, MUC5AC, MUC5B, MUC6, MUCL3, MVD, MXRA5, MYBBP1A, MYBPC1, MYCBP2, MYH1, MYH13, MYH4, MYH6, MYH7,
MYH8, MYLK, MYLK2, MYMK, MYNN, MYO15A, MYO3A, MYO5A, MYOCD, MYOM3, MYT1, MYT1L, NAA11, NAA16, NACA, NADSYN1, NALCN, NAMPTP1, NANOG, NAP1L2, NAP1L3, NAV3, NBAS, NBEAL1, NBEAL2,
NBN, NBPF14, NBPF20, NBR1, NCAM2, NCAPG2, NCKAP1L, NCKAP5, NCOA7, NCOR2, NDC80, NDST4, NDUFS1, NEB, NEBL, NECTIN1, NEFH, NEK5, NELL2, NEMF, NEU2, NEURL2, NEUROD2, NEUROD4, NFASC,
NFKB1, NFYC, NGFR, NHSL2, NIBAN1, NID1, NID2, NIN, NINJ2, NIPAL1, NKG7, NKX2-2, NLGN1, NLGN3, NLRP11, NLRP2, NLRP7, NLRP8, NLRP9, NLRX1, NMNAT3, NMUR2, NNT, NOBOX, NOD2,
NOL9, NOS1, NOTCH4, NOXO1, NPC1, NPC1L1, NPFFR2, NPL, NPR2, NPY4R, NR1D1, NR1I2, NR2C1, NR3C2, NR4A1, NRAP, NRCAM, NRG1, NRIP2, NRP2, NRROS, NRXN1, NRXN2, NRXN3, NSD1,
NSUN2, NSUN5, NT5C1B, NTM, NTMT2, NTRK1, NUCLEOLIN, NUP133, NUP160, NUP188, NUP214, NWD1, NXPE1, NXPE2, NYNRIN, OAT, OBSCN, OCSTAMP, ODAD2, ODAM, OGDHL, OLFM3, OLFML3, OPCML, OPLAH,
OPRM1, OR10A3, OR10A6, OR10G4, OR10G6, OR10G9, OR10H4, OR10J1, OR10S1, OR10V1, OR10Z1, OR11H6, OR12D3, OR13F1, OR13G1, OR14A16, OR1L8, OR2A5, OR2AJ1, OR2C1, OR2C3, OR2F2, OR2G3, OR2H2, OR2L13,
OR2L2, OR2L3, OR2M7, OR2T1, OR2T2, OR2T4, OR2T6, OR2W3, OR3A3, OR4C15, OR4D11, OR4D5, OR4K2, OR4L1, OR4N2, OR51A4, OR51B2, OR51V1, OR52B4, OR52D1, OR52I2, OR52J3, OR52R1, OR56A1, OR56A4,
OR56B1, OR5AN1, OR5D13, OR5D16, OR5L2, OR5M8, OR5T1, OR5T2, OR5T3, OR6B1, OR6C74, OR6F1, OR6Q1, OR8B12, OR8D2, OR8H2, OR8J3, OR8K3, OR8U1, OR9Q1, ORC3, OSBPL6, OTOA, OTOG, OTOL1,
OTUD4P1, OTUD6A, OTUD7A, OTULIN, OTX1, OVCH2, OXCT1, OXR1, P2RX4, P2RX5, P2RX6, PA2G4, PABPC3, PABPC4, PABPN1L, PACSIN1, PAF1, PAK3, PAMR1, PAPPA, PARD3, PARD3B, PARVA, PARVB, PARVG,
PAX1, PAX8, PAX9, PBRM1, PBX1, PC, PCDH1, PCDH11X, PCDH15, PCDH17, PCDH7, PCDHAC2, PCDHB10, PCDHB11, PCDHB14, PCDHB5, PCDHGA10, PCDHGA12, PCDHGA5, PCDHGA9, PCDHGB1, PCDHGB4, PCDHGB7, PCDHGC3, PCF11,
PCLO, PCMTD2, PCNT, PCNX2, PCNX3, PCP4L1, PCSK5, PDCD6IP, PDE10A, PDE1A, PDE3A, PDE3B, PDE6C, PDE8A, PDGFD, PDGFRB, PDHA2, PDLIM3, PDS5A, PDZD2, PEG3, PELI2, PELI3, PELP1, PEMT,
PER2, PES1, PFAS, PFDN4, PFDN5, PFKFB1, PFKL, PFKM, PGBD2, PGBD3, PGM5, PHACTR1, PHACTR3, PHEX, PHF6, PHKA2, PHRF1, PHYKPL, PI4KA, PIAS1, PIAS3, PIGN, PIGO, PIGX, PIK3AP1,
PIK3C2B, PIK3CG, PIK3R1, PIKFYVE, PIP4K2A, PITPNB, PITPNM2, PIWIL1, PIWIL4, PKD1L1, PKD1L2, PKHD1, PKHD1L1, PKN2, PKN3, PKP1, PLA2G4A, PLA2R1, PLCB2, PLCB3, PLCB4, PLCL1, PLCXD3, PLEC, PLEKHG2,
PLEKHG4, PLG, PLXDC2, PLXNA2, PLXNA3, PLXNA4, PLXNC1, PMPCA, PNKP, PNMA3, POLE, POLE4, POLQ, POLR1B, POLR2M, POM121L12, POM121L4P, POMP, POSTN, POTEE, POTEG, POTEM, POU2AF1, POU5F1B, POU6F2,
PPA2, PPARD, PPFIA1, PPFIA2, PPFIA4, PPIP5K1, PPM1A, PPP1R12C, PPP1R3A, PPP3CB, PPP4R3A, PPP4R4, PPP5C, PRAMEF1, PRAMEF12, PRAMEF2, PRB2, PRB4, PRDM15, PRDM2, PRDM9, PRELP, PREPL, PREX2, PRICKLE1,
PRKAR2A, PRKAR2B, PRKCB, PRKCG, PRKD1, PRKD3, PRKG1, PRKN, PRMT9, PROKR1, PROKR2, PROM1, PRPF8, PRR14L, PRRC2A, PRRC2C, PRRG1, PRRG2, PRSS12, PRSS2, PRUNE1, PRUNE2, PSG1, PSG4, PSG8,
PSMA1, PSME4, PTCH1, PTDSS1, PTGES3L-AARSD1, PTGR2, PTGS1, PTGS2, PTH2R, PTPA, PTPN13, PTPN4, PTPRD, PTPRM, PTPRN2, PUM1, PUS7, PWWP2A, PWWP3B, PXDN, PXYLP1, PYHIN1, QKI, RAB11A, RAB11FIP2,
RAB33B, RAB3GAP2, RAB3IP, RAB4B, RABL6, RAC2, RAD9B, RADIL, RALGAPA2, RALYL, RANBP2, RAPGEF4, RARB, RARS2, RASA3, RASGRP1, RBM17, RBM19, RBM25, RBM4, RBM46, RBP3, RCAN3, RCSD1, RECQL5,
REL, RELA, RELN, RETREG1, RFC1, RFESD, RFPL4B, RFX4, RFX5, RGMA, RGS3, RGS6, RGS7, RGS7BP, RIF1, RIMBP2, RIMKLA, RIMS2, RLBP1, RNASE1, RNASE3, RND1, RNF13, RNF133, RNF139,
RNF150, RNF168, RNF170, RNF213, ROBO1, ROBO3, ROBO4, ROCK2, RP1, RP1L1, RP9, RPAP2, RPL10L, RPL17, RPN2, RPP40, RPS6KA4, RPS6KL1, RREB1, RSBN1L, RSPH10B2, RSPH4A, RSPH6A, RSPO2, RTL1,
RTL5, RTL8B, RTN1, RTN4RL1, RUFY4, RUNX2, RUSC1, RXFP3, RYR1, RYR3, S100A6, SACK1B, SACK1C, SACK1F, SACK1G, SACK1H, SAE1, SAGE1, SALL4, SAMD9L, SANBR, SAP18, SART3, SATB2, SAXO1,
SAXO2, SCAF11, SCAF8, SCAI, SCD5, SCG2, SCML1, SCN10A, SCN2A, SCN3A, SCN4A, SCN5A, SCN7A, SCN8A, SCN9A, SCO1, SCPEP1, SCTR, SCUBE2, SCYL2, SDK1, SDR9C7, SEC16B, SEC22C, SEC23IP,
SEL1L2, SELE, SELENOP, SEMA3A, SEMA3B, SEMA3D, SEMA3E, SEMA5A, SENP5, SEPHS1, SEPTIN12, SEPTIN14, SEPTIN3, SEPTIN8, SERPINA10, SERPINA12, SERPINA4, SERPINA5, SERPINA6, SERPINB10, SERPINB7, SESN2, SETBP1, SETD1A, SETD3,
SETX, SF1, SF3B1, SF3B2, SF3B3, SFMBT2, SGCD, SGCZ, SGSM1, SH2D3C, SH3BGR, SH3BP4, SH3BP5, SH3TC1, SH3TC2, SHISA9, SHMT2, SHPRH, SHROOM3, SHROOM4, SIAH3, SIGLEC1, SIGLEC5, SIK2, SIK3,
SIM1, SIPA1L1, SIPA1L2, SIPA1L3, SIRT2, SIX6, SKIC2, SLAIN1, SLAMF6, SLC10A6, SLC11A1, SLC12A1, SLC12A8, SLC14A2, SLC17A4, SLC1A1, SLC1A3, SLC20A2, SLC22A14, SLC22A25, SLC22A5, SLC22A8, SLC24A1, SLC24A4, SLC25A13,
SLC25A22, SLC25A27, SLC26A2, SLC27A1, SLC27A4, SLC27A5, SLC29A4, SLC2A6, SLC30A1, SLC30A10, SLC35B1, SLC35F3, SLC38A5, SLC39A2, SLC43A1, SLC43A3, SLC44A2, SLC49A4, SLC4A3, SLC5A11, SLC60A2, SLC6A19, SLC6A2, SLC6A7, SLC71A3P,
SLC75A1, SLC7A2, SLC7A7, SLC8A1, SLC9A4, SLC9C1, SLC9D1, SLCO1B1, SLCO3A1, SLCO5A1, SLFN11, SLFN12, SLFN13, SLIT1, SLIT2, SLITRK2, SLN, SMAD2, SMAD6, SMAP1, SMAP2, SMARCA2, SMARCA4, SMC1B, SMC4,
SMC6, SMG1, SMIM2, SMPD4, SMR3A, SNAP47, SNAP91, SNRNP200, SNRNP48, SNX11, SNX14, SNX25, SNX32, SOCS6, SORCS1, SORCS2, SORCS3, SOS2, SOX3, SOX6, SP1, SPAG11B, SPANXN2, SPATA18, SPATA20,
SPATA31D1, SPATA31D4, SPC25, SPEF2, SPEG, SPHKAP, SPOCD1, SPOCK3, SPON1, SPP1, SPPL2C, SPRR1B, SPRR3, SPTA1, SPTAN1, SPTBN5, SPTLC2, SRCAP, SRD5A1, SRF, SRL, SRPRA, SRRM3, SRRM4, SRSF10,
SRSF9, SSH2, SSX9P, ST18, ST6GAL2, ST7, ST8SIA3, ST8SIA5, STAB1, STAB2, STAG3L4, STAMBPL1, STAT2, STK33, STON1, STON1-GTF2A1L, STRADA, STRC, STRIP2, STXBP5, STXBP5L, STYXL2, SUCLG1, SUDS3, SUGT1,
SUN3, SVEP1, SYCE1, SYCN, SYCP1, SYDE2, SYK, SYN3, SYNCRIP, SYNE1, SYNE2, SYNE3, SYNRG, SYT15, SYT6, SYT8, TAF1B, TAF3, TAFA2, TAFAZZIN, TAGAP, TAL1, TAOK2, TARS1, TAS2R16,
TAS2R46, TAS2R5, TASP1, TAT, TBC1D15, TBC1D17, TBC1D23, TBC1D31, TBK1, TBX1, TBX2, TBX21, TBX5, TBX6, TBXT, TCL1B, TCN1, TCN2, TCP11L2, TCTN2, TDRD1, TDRD10, TDRD12, TDRD3, TEAD1,
TEAD3, TECTB, TEK, TEKT4, TELO2, TENM1, TENM2, TENM4, TENT2, TENT4B, TEP1, TERF2, TFCP2, TG, TGM1, THAP6, THOC1, THRA, THSD7A, THSD7B, TIAL1, TIE1, TIGD6, TJP3, TKTL1,
TLL1, TLN2, TLR10, TLR3, TLR7, TM4SF5, TM9SF4, TMEFF2, TMEM100, TMEM121B, TMEM127, TMEM130, TMEM131L, TMEM132B, TMEM132C, TMEM132D, TMEM132E, TMEM135, TMEM176B, TMEM201, TMEM207, TMEM222, TMEM26, TMEM37, TMEM67,
TMEM86A, TMPRSS11B, TMPRSS11F, TMPRSS3, TMPRSS6, TMPRSS9, TMSB10, TNFSF10, TNFSF12-TNFSF13, TNFSF13, TNN, TNNI3K, TNNT2, TNPO2, TNR, TNRC18, TNS1, TNS2, TOP1, TOP2B, TOP3A, TOPBP1, TOPORS, TOX, TOX2,
TOX3, TP53, TPCN1, TPP2, TPRKB, TPSB2, TPTE2, TRAF5, TRAK1, TRAK2, TRANK1, TREM2, TRHDE, TRIM17, TRIM21, TRIM33, TRIM42, TRIM43, TRIM49B, TRIM51, TRIM54, TRIM64B, TRIM67, TRIP12, TRIP13,
TRIT1, TRMT2A, TRPC4, TRPC5, TRPM6, TRPS1, TRPV3, TRPV6, TRRAP, TSKS, TSLIG3C, TSNARE1, TSNAXIP1, TSPAN13, TSPAN3, TSPAN32, TSPOAP1, TTC22, TTC6, TTC7B, TTLL2, TTLL4, TTLL6, TTN, TUFT1,
TXK, TXNDC11, TXNDC16, TXNRD3, TYW3, UBASH3A, UBE4A, UBN1, UBN2, UBQLN3, UBR5, UBR7, UBTF, UGGT1, UGGT2, UGT1A6, UGT2A1, UGT2B10, ULK4, UNC13C, UNC13D, UNC5D, UNC79, UNC80, UPF3A,
UPP1, UQCR10, URB2, USH2A, USO1, USP15, USP19, USP31, USP32, USP35, USP36, USP6, USP6NL, UTP14C, UTP15, VARS1, VAT1L, VCAN, VCPIP1, VGLL1, VIM, VLDLR, VN1R4, VPS13B, VPS13D,
VPS25, VPS26A, VPS26B, VRTN, VSIG4, VWA2, VWA3A, VWA5A, VWA5B1, VWC2, VWC2L, VWF, WARS1, WDFY1, WDFY2, WDFY4, WDHD1, WDPCP, WDR1, WDR33, WDR48, WDR87, WDR91, WFIKKN2, WNT11,
WRN, WSCD2, WT1, WWOX, XCL1, XCL2, XDH, XIRP2, XKR9, XPR1, XRN1, YEATS2, YIPF7, YJU2, YTHDF2, ZAP70, ZBTB16, ZBTB24, ZBTB3, ZBTB35, ZBTB44, ZBTB47, ZC3H13, ZC3H14, ZC3H4,
ZC3H8, ZCCHC2, ZCCHC24, ZDHHC13, ZDHHC15, ZDHHC22, ZEB1, ZEB2, ZFAND2A, ZFC3H1, ZFHX4, ZFP62, ZFP64, ZFPM2, ZG16B, ZIC1, ZIC3, ZIK1, ZIM2, ZMIZ1, ZMYM2, ZNF101, ZNF155, ZNF217, ZNF225,
ZNF252P, ZNF257, ZNF264, ZNF274, ZNF280A, ZNF280B, ZNF280D, ZNF283, ZNF284, ZNF292, ZNF32, ZNF326, ZNF329, ZNF33A, ZNF34, ZNF366, ZNF407, ZNF419, ZNF439, ZNF441, ZNF451, ZNF462, ZNF487, ZNF503, ZNF507,
ZNF518B, ZNF521, ZNF532, ZNF536, ZNF547, ZNF573, ZNF585A, ZNF608, ZNF611, ZNF613, ZNF629, ZNF638, ZNF641, ZNF649, ZNF653, ZNF668, ZNF683, ZNF69, ZNF70, ZNF705A, ZNF707, ZNF708, ZNF716, ZNF732, ZNF737,
ZNF778, ZNF800, ZNF804B, ZNF808, ZNF831, ZNF837, ZPLD1, ZSCAN12, ZSCAN23, ZSCAN31, ZUP1, ZW10
